Organism: Mus musculus
Source: miEAA, NPInter mature

microRNAs (2):
mmu-miR-22-3p mmu-miR-6240

microRNA set: Tet1
